Organism: Bos taurus
Source: Gene Ontology annotations
Aspect: molecular function
Evidence codes: IBA biological aspect of ancestor; IEA electronic annotation

Genes annotated directly (1):
- MGAT2: enables, IEA; IBA

GO term: alpha-1,6-mannosylglycoprotein 2-beta-N-acetylglucosaminyltransferase activity
Catalysis of the reaction: UDP-N-acetyl-D-glucosamine + alpha-D-mannosyl-1,6-(N-acetyl-beta-D-glucosaminyl-1,2-alpha-D-mannosyl-1,3)-beta-D-mannosyl-R = UDP + N-acetyl-beta-D-glucosaminyl-1,2-alpha-D-mannosyl-1,6-(N-acetyl-beta-D-glucosaminyl-1,2-alpha-D-mannosyl-1,3)-beta-D-mannosyl-R.
Identifier: GO:0008455
Synonyms: alpha-1,6-mannosylglycoprotein beta-1,2-N-acetylglucosaminyltransferase activity
Parent terms: is a acetylglucosaminyltransferase activity; is a catalytic activity, acting on a glycoprotein
